TRAMP-dependent tRNA surveillance pathway
Homo sapiens, Gene Ontology annotations

A nuclear tRNA surveillance pathway, dependent on the TRAMP exosome adaptor and the nuclear exosome.

Identifier: GO:0071038
Parent terms: is a nuclear RNA surveillance; is a tRNA surveillance
Aspect: biological process
Evidence codes: IBA biological aspect of ancestor

Genes annotated directly: involved in, IBA (7):
- EXOSC7 (exosome component 7)
- EXOSC9 (exosome component 9)
- EXOSC10 (exosome component 10)
- EXOSC3 (exosome component 3)
- ZCCHC7 (zinc finger CCHC-type containing 7)
- EXOSC8 (exosome component 8)
- EXOSC2 (exosome component 2)
